Organism: Homo sapiens
Source: Harmonizome dataset Klijn et al., Nat. Biotechnol., 2015 Cell Line Gene Expression Profiles
Set type: cell line
Association: gene-cell line associations by differential expression of gene across cell lines
Measurement: gene expression by RNA-seq

High expression (1640):
DOC2A, STRIP1, TMEM151B, ARHGEF4, TLCD3B, CARMIL3, CAPN10, CCDC78, CAMK2B, UNC13A, EME2, STX1B, CASKIN1, MTA1, EML6, MATCAP1, PHOSPHO2, LOC220729, LOC100507373, GABPB1-AS1, MAST1, ZNF276, BRSK2, AGAP1, NINL,
PACS2, CAVIN4, LRRC74BNL, ZNF785, MSI1, KIF5A, ACLY, TBC1D24, WHR1, NPHP4, SUGP2, STX1A, ATAT1, TNPO2, GATD1, MLXIPL, PPP1R10, ANKRD13B, NAALADL1, CROCCP3, PRELID3A, GNG3, CDH24, ZIC2, CDK20,
DXO, ZCCHC14, LOC100129534, LARP1, FANCA, SPSB3, RAPGEF6, ZDHHC8, CDK5R1, AUTS2, CCDC150, EXOC3L1, SLC9A5, CROCC, RPS6KL1, RABL6, TET3, AGPAT4, CACNA1A, CCDC88C, DNM1P35, CRYBG3, PKD1, UCKL1-AS1, KATNB1,
HNRNPA0, DISP2, TCP10L, TAF1C, EHMT2, TMEM145, SYNGAP1, SNAPC4, C14orf93, ADGRL1, CIRBP-AS1, KLHL25, SLC25A22, DDX17, HCG18, CLYBL, B4GALNT4, CPLX1, ACAP3, CCDC93, ZNF8, KMT5C, MAPK8IP3, RNF44, PRRC2B,
GRK4, TP53BP1, FAM227A, TNFRSF18, CCDC40, GNMT, DCTN4, CELF5, ZNF213-AS1, LOC100129917, MORN1, APOL4, RFX1, SRCIN1, C9orf163, GNAO1, DUSP8, RTN4R, WNK2, XPO5, HAGHL, KLHL17, LAGE3P1, PCNT, SPTBN2,
PRSS53, HERC2, LENG8, POMT2, CAMKK2, ATXN7L2, ILF3, ING5, DCUN1D2, CCNI, SLC7A1, LOC284600, MZF1, SPATA31H1, PLXNA3, CPSF6, CELSR3, FAXC, TP53I11, PHOSPHO2-KLHL23, TUBB2B, PRKAR1B, WDR90, UCKL1, SFI1,
ATP1A3, GGACT, PILRB, RALGAPA2, CDKAL1, GIT1, ZDHHC11B, ATXN7L3B, EPHA10, PIDD1, ASPNAT, ZNF598, SCAMP5, CATSPER2, ZNF764, BRSK1, BRD2, CHD5, GIGYF1, CCDC57, RFX2, RBFA, ADARB1, B3GALT6, ZNF483,
SLC35E2A, HECW2, TMOD2, SMKR1, SLC35E2B, GSE1, CFAP298, KLHL23, KIF1B, LINC01521, AGAP3, FAM193A, SPTBN5, KMT2D, PICK1, TMCC2, GPRIN1, CCDC183-AS1, YPEL1, RCOR2, GOLGA8B, HERC2P2, ZNF76, PLEKHM3, JUND,
RNPS1, MAPK8IP1, CLBA1, PAIP2B, PKD1P1, MARK4, PTOV1, CCDC154, SLC8A2, MTCL3, FAM193B, KIF3A, INSRR, LOC284837, LOC100508782, SBK1, TMEM121B, ULK1, MTMR4, WRNIP1, SRRM2, PARP6, LOC646903, NDRG4, CNIH2,
MIR4793, AFG3L1P, RUNDC3A, MCF2L, CAMTA1, SPATA33, BAHCC1, FLJ38717, LINC01128, PTCH2, LOC100506127, LSS, CCDC183, LOC150776, ADAMTS13, RALGDS, VWA5B2, JAG2, CHAD, NRXN2, CDK10, KLC2, LHX4-AS1, DNAJC18, LINC01061,
SETD6, SMARCA5-AS1, LOC100630918, FEZ1, GOLGA8A, HECTD4, KAT2A, SLC25A25, PDZD7, GRIN1, CNNM3, CAD, RHOT2, TIAM1, POLE, PSMG4, PAQR3, RGS11, CSNK1G2, KIAA1958, CEND1, LINC01089, KCNK7, ZDHHC11, RTEL1,
CIC, GNRH2, C1QL3, UBE2O, PPIP5K1, B3GAT2, NHLH1, FAM184B, UBE2J2, TUBGCP4, THAP7-AS1, BRD3, PHF2, AJM1, AARS2, OPRL1, HNRNPH1, GFOD2, MYC, CAMSAP1, KHDC1, MDN1, CROCCP2, CSNK1E, ADAM22,
SPTBN4, DGKZ, EFHC1, NACAD, CKB, FBXO31, ANKRD23, SMARCA4, ATG4B, ARHGEF25, CLASRP, SOCS7, AHDC1, FASN, BCAT2, PCGF3, MVD, C21orf58, MAST2, PHF20L1, TSSK2, ARVCF, FAM219B, PNN, ZNF512B,
TMPRSS6, NSMF, DPY19L2P2, DDX51, TOP3B, IGSF9, FAAP20, ZNF692, MINAR1, DCAF16, RBFOX3, SPEN-AS1, SLC25A25-AS1, TRAF3, SYP, APBB3, TMEM151A, TUBA1A, ZNF385C, VASH1, BSN, CTBP1, ABCA2, ULK3, STXBP1,
FOXK2, ZNF74, MIR4749, H1-10-AS1, MTCL1, TECPR1, CTBP1-AS, MAU2, ZBTB12, ROGDI, SYNGR1, SHF, DUS1L, PLA2G4B, SEPTIN3, ODAD4, STK25, SARM1, KANSL3, SNRNP200, GNAZ, PLEKHJ1, KPTN, PATZ1, PGAP1,
ATP6V1G2, KMT2C, JRK, CHRNA3, WDR24, ASIC1, SLC25A27, ANKS1A, MIAT, FLRT1, DLGAP3, DGCR8, PAN2, CEP68, GTPBP1, NSG1, CEP97, KLHL2, TSPYL4, DOT1L, PTDSS2, FBRSL1, VARS1, BOD1, PRRC2A,
PGAM2, ARL10, FAM131B, MAPT, MEX3A, PDXDC2P, SPIRE2, FBXL16, LINC01004, NAT14, RHPN1, KIFC2, DICER1-AS1, C2orf92, RNF8, PLCH2, VARS2, PARD6G-AS1, UBN2, ZFHX2, HCN3, CAMK2N2, MLLT6, ZNF646, ZXDC,
SYN1, SKI, GPR62, ACACA, GIPR, KASH5, LINC02210, CALM1, RUBCN, KLC1, FAM171A2, THBS3, KLHDC2, PCNX2, EMILIN3, LOC100507520, ZFHX3, ABCA3, CEP85, MIR1914, CUTA, TNKS, QRICH2, SMPD5, STRN4,
ZNF324, MANEAL, MIR4712, PASK, IFT140, DDN, GPR153, KLF16, USP49, PDE2A, SNHG20, ADAM11, FBXO41, FAM117B, PLPP6, UQCC6, RGS16, ATXN2L, MEGF11, ZNF141, EDC4, BRD3OS, NAA40, MAN2A2, ALX3,
MBD3, RIOX2, ZNF775, ARHGAP33, SIRAL2, TIGD2, MDC1, TSPAN7, MIR9-3HG, CCNL2, ATP13A1, E4F1, CHTF18, PAXBP1-AS1, HEXD, TRIM9, GTPBP3, GPSM1, DOCK3, MEST, C10orf95-AS1, TRIM45, TMEFF1, RAB6B, CACNB1,
PTPRS, ZNF778, SLC4A8, WDR5, JPH4, RAB26, STK36, HSF4, PDZD4, TUBB3, NPDC1, DBN1, GUSBP11, MSANTD3-TMEFF1, CHD7, PODXL2, CACNA2D2, TRIM36, HSD11B2, CMIP, CASZ1, GCN1, MYADML2, NCOR2, MIR3911,
CELF3, SNRNP70, PDPK1, ZNF629, NPC1L1, TRIM39, CEP104, HS6ST1, DIDO1, ZNF516, DAGLA, SUGP1, CPT1C, ARID1A, RPGRIP1L, KIAA1614, NPTXR, SLC17A7, GNG13, ZNF774, ATP6V0A1, C10orf95, MTURN, BRICD5, BSCL2,
GTF3C1, TRIM46, HMGCR, CCNP, BRD8, GABPB1-IT1, MYEF2, LDB3, FAN1, EPC2, HCFC1, NSD1, ATG4D, RAP1GAP, APC2, CEP131, MAT2A, LOC100507437, SCRIB, MTCL2, ARL6, SYT11, PUM1, AMIGO1, JMJD7-PLA2G4B,
NEK8, DOP1A, ASIC3, TSNARE1, APBA1, PLD6, CYB5R5, RAB3A, DLL4, HSPA2, PRR3, GRIP2, ZNF500, PANK4, REEP1, MIR4453HG, CASC3, TMEM240, SNN, CHD6, AP2A2, EP400, PUSL1, ANK2, PRPH,
ARRDC1-AS1, KLHDC3, ZMIZ2, PVRIG, CAMK2A, PEG10, TMEM181, CRACD, SEMA6C, EVL, ASRGL1, BOLA3-DT, GATAD2A, CC2D1A, MBD6, FOXO6, IQCC, TXNDC16, RAPGEFL1, HOOK2, RBM10, ATP6V0E2, CHRM4, LRP8, WRAP73,
SLC46A1, ACTR3B, ZNF397, CLCN4, NECAB3, NSD2, ANKRD6, NELFA, RUFY3, WDR35, MAML3, ENTR1, INPP5J, ADAM1A, SLX9, PROZ, MIR641, GFOD3P, NKAIN1, BEND3, ZNF587, MAZ, IKZF4, ZNF346, CHRNB2,
SLC25A29, ZNF48, AGPAT5, SAMD14, CARMIL2, FUZ, HDAC5, RAPGEF5, ZNF446, FRMD3, REEP2, LOC100506730, GDI1, HDGFL3, ZNF324B, KCNH4, NAPB, CFAP44, APBB1, LOC100131691, C2orf81, LOC646719, ASB16-AS1, SURF2, CCDC142,
ZBTB46, MRPS34, ZNF767P, FAM120A2P, SEPT5-GP1BB, ZNF821, ABCC5, LOC646471, C12orf76, LUC7L3, TBCC, ZNF609, MAPK8, E2F1, COQ8A, CRAMP1, MACROH2A2, COCH, TPPP, DCTN2, ZNF514, TMEM97, SUN1, LOC100506504, SCN8A,
BRPF3, MGRN1, DCTN6, ASB16, SLC26A10P, SCAPER, WDR27, TMEM150C, MNT, ATAD3C, NBPF1, TAF6L, MIR4292, DNAAF2, LOC100506548, RCC2, CBFA2T2, CELSR2, PAXBP1, TIMELESS, CFAP61, MAN1C1, GNB1, ZDHHC23, ELAPOR2,
REXO4, FBXO21, ZBED8, LZTS3, ZNF664, CNNM4, HERC1, RAD51-AS1, RFX3, TSPAN5, SOX12, SEPTIN5, MEX3B, SFPQ, TOR2A, MAP2, RTN2, TMEM184A, FAM222A, HRAS, EYS, ZNF219, TMEM129, INHBE, EHMT1,
ABCC10, TTLL7, CCDC136, LOC100506985, SUZ12P1, CHERP, MAPK15, CEMP1, LINC00265, RECQL4, RANBP2, ZMIZ1, GDPD1, PI4KA, MED24, TRIM52, GLS2, MAN2C1, ACYP1, TMEM198, ZNF512, HAUS3, WDR19, PAGR1, WNT4,
ZFTA, MAMDC4, AKT2, PCBP1-AS1, TMEM175, GPC2, PPP1R3E, CBS, ATP6V0E2-AS1, QTRT1, AXIN1, EFNA3, RNF32-DT, FTCD, CIPC, RCAN3, FBXL8, CRY1, LOC100508329, ZNF142, SLC25A39, CASTOR3P, DDX11, PNPLA7, C19orf44,
HSF2, LRRC14, POLN, SSPOP, ATP6V1G2-DDX39B, MGA, SRPK3, TMEM222, PTPRU, BTBD9, RXRB, SPHK2, KMT2E-AS1, PDP2, SNHG10, RERE, ANKRD65, RUNDC3B, ODAD3, SS18L1, MIR4453, BRF1, PRMT2, AGO1, ANKRD17,
CDK3, SMPD3, PILRA, LINC01003, H2AC15, PKIB, ZSWIM5, BICDL1, KSR1, SMARCB1, ZBTB18, LINC00471, TBC1D30, LONRF1, BSDC1, MLLT1, ZNF510, EEF2, KLHL8, KRI1, GAPDHS, DMXL2, S100A5, HOMER2, LINC01963,
PSD, DPF1, ONECUT2, GPR137C, CREBZF, ZSCAN9, ZNF580, CIB2, SV2A, SMA4, PTP4A3, RIMS3, ERVK13-1, MAML1, TELO2, LOC100506071, CA11, MIB2, TBC1D32, ZBTB11, DTX3, ARHGAP39, PDXP, CYTH2, SGTA,
PRDM12, SYTL4, ZNF195, UBR4, SLC66A2, SMG1, KLC4, ZNF133, LRRC45, KDM1A, AHI1, LOC100294145, LRSAM1, C15orf62, PLCG1, GPT2, VN1R1, ZHX1, RAB11FIP3, ANKS3, CBX2, TMEM169, PIK3R2, ZBTB48, FYN,
MICAL3, SNAPC3, TEDC2, HERC2P10, SYNE2, WDFY3, TSC2, KDM4B, TP73, PTOV1-AS1, CCNT2-AS1, KIF28P, PPIL2, SFT2D3, LINC01126, ITPR3, LOC100128361, RBM12B-AS1, U2AF2, CLIP3, TUG1, RGMB, KCNIP2, PPFIA4, PPM1L,
UNC79, NAIP, PDE8B, SCARNA22, SMARCC2, AGTPBP1, FOXH1, URAHP, FANCC, SRPK1, RASL10B, GRK3, HIRA, YLPM1, BCL2L2-PABPN1, ATAD3A, ZKSCAN2, SAXO2, MVK, CSAD, ERI3, NEURL4, ADGRV1, KMT2A, POMT1,
ZNF121, PABPN1, PLCD4, DYNC1LI2, MARCKSL1, LOC171391, MIER2, MLST8, COL2A1, EEF1A2, P2RY11, TRIM28, TNFRSF25, SPOCK2, GRIK5, NIPSNAP1, PER2, SPPL2B, LRRC24, MOAP1, PRRT1, ELAVL1, CENPBD1P, KLHL31, HES6,
APC, RSKR, ZBTB11-AS1, EPB41, TRAP1, TRMT1, SHPRH, THOC6, CABP7, DNAJC11, SHISAL2B, CEP83-DT, RAB15, TMEM94, CPE, TRIM27, KLHL29, C1QTNF12, VPS9D1, POLG, RIOK1, FANCF, SMARCA5, VPS52, YWHAH,
LOC645513, CFAP157, C2orf68, FEM1A, LOC100506207, ANKRD36, SLC4A1, HSP90AB1, RTN4RL2, MACROH2A1, FAM53A, H1-10, ZMYM2, MAP3K9, ZNF710, SMG9, CTXN1, RHBDL1, LPGAT1, ANKLE2, DIPK1B, PROSER3, ZNF221, PJA1, PIPOX,
USP36, FBXO43, EWSR1, DDX5, UBN1, ZNF300, IBA57, MSL1, DIP2A, NCOA6, GMEB1, C17orf75, SLC16A8, CBARP, RPRD1A, DDX39B, MUC6, AMDHD2, NOXO1, HDAC6, ABCF1, LMNB1, MTX3, MASP2, TMEM80,
STXBP5L, CUL9, NUMA1, ZNF428, SETD1A, CABIN1, TMEM143, TYRO3, MUTYH, ZNF205, MTMR7, CTIF, SAMD1, BICRA, KLF7, LPIN1, MED25, TSPAN18, FAM131A, CDIP1, DRC4, INKA2, TSPYL2, KMT2B, SRRM3,
SDF4, MMAB, CCNT2, CACNB3, MTCH1, SUPT16H, TGFB3, STON2, SRRM5, LOC100129931, MAP7D2, LRRC49, KIAA1549, MAPK8IP2, ZNF776, RPTOR, DICER1, LRRC56, LINC01134, IFT122, GDF11, LHX4, ESS2, FAM216A, NCR3LG1,
GDF1, PFKM, TBC1D14, POGZ, MAEA, PRRT2, CDK5RAP3, LOC100287808, MED12L, ENKD1, WDR33, PPFIA3, OSCP1, LRRC47, PDF, NEB, DENND11, TUBA8, STMN1, GRIN3A, IL12RB2, EML5, KCNQ1OT1, ZNF713, HMGA1P8,
AKAP8L, LOC100507577, POLR3E, TIA1, SLC75A1, FUT1, PCED1A, PCBP4, DCTN1, GKAP1, WHRN, DBNDD1, DMTF1, HSD17B6, RGL4, GNA11, LMNB2, PSMC3IP, MCM4, ZSCAN12, CTPS1, THOP1, CHST5, RIC8B, LINC01311,
PCBP2, AP4M1, RNF40, TLE5, DDX11-AS1, LOC100129215, BICRAL, GOLGA2P7, SH2B1, DYNC1H1, CPSF1, GNG4, HGS, KIF3C, PTPN18, PSTPIP1, DNAJC12, ZNF780B, SSBP3, XPO6, CDC42BPG, GLYR1, ZSCAN16-AS1, SMAD4, ZNF83,
RBM33, TRIB2, MYL6B, LOC730183, ZKSCAN8, SLIT1, ARGLU1, IRGQ, DHPS, NPPA, WIZ, VPS9D1-AS1, FAM13A, DMAC1, ATF4, TTL, INPP5E, NOL3, INO80E, MADD, CERS1, TRMT11, BAZ2B, PPM1D, PKN1,
SNORD57, RRAGD, FLJ22184, XRCC2, ATG2A, SDR39U1, TMCO6, RASIP1, ZNF337, UBTF, SRCAP, TSEN54, PRDM10, NUDT21, PEX6, ZMYM3, GNL1, MAP3K10, RAPGEF4, TBKBP1, MIR600HG, HSDL2-AS1, CDC37L1, CERK, NFYC-AS1,
TRIM37, PDE6B, MATK, DYRK1B, NBPF3, MKS1, PRR14L, EMID1, CLTCL1, RSRP1, ZBTB40, ZBED11, SIGIRR, MIGA2, FAM184A, ARMC5, KIDINS220, INCA1, ELP1, ARHGEF10L, CAPN15, CREBBP, SPEN, HOXA-AS3, FAM171B,
MCM3, PAQR4, SMG1P7, LOC730101, ASPHD2, HAUS5, ECSIT, KCTD13, SMIM45, INTS11, MAP1B, PCLO, BAZ1B, STK32C, CDC34, RGS12, DCAKD, ERCC6L2-AS1, SRSF1, VPS4A, TRIM72, NIPAL3, SAFB, SNORD84, ZNF317,
POP1, ZBTB45, ZSCAN30, LZTR1, FNDC5, TBCD, ZNF559-ZNF177, MAPKBP1, UBE2K, C20orf204, SMAP1, NDOR1, ENTREP3, SELENOI, CFAP119, NAPA, ZBTB9, ZNRF3, TNFRSF11A, APLP1, EZH1, TMEM201, LUC7L, CPT1B, RN7SL2,
RIMKLA, LOC100131564, ZNF282, MRFAP1L1, RTEL1-TNFRSF6B, TERF2IP, L3MBTL1, SINHCAF, ZNF749, STARD7, ZNF519, SMPD4, EIF4G3, MATR3, EZH2, NUP188, CCDC87, ZNF814, IPO13, TFCP2L1, POLR1HASP, ZNF738, PIAS4, SAMD11, PISD,
PCCA, ACVR2A, PARP1, TRAF7, DAXX, TMEM14A, NEURL2, SGPP2, TMEM259, ABCA5, GGT7, CCDC28B, DENND4B, POLR2I, ASH1L-AS1, ELOA-AS1, LOC100130357, PTBP1, SPATA25, FBXO44, TONSL, HERC2P9, DDC, GTF3C4, PPP1R37,
TARS3, CDC5L, ZFP62, ABLIM2, C2CD2L, MTSS2, DPP7, HNRNPUL2-BSCL2, CCP110, WDR4, QSOX2, PHIP, ACER2, NKIRAS2, TTYH1, DHRS4L1, PTPRN, C6orf136, SCNN1D, POM121C, ESR2, RRP1B, EP400P1, PHF8, PRP4K,
NSUN5P1, ACVR2B, TTC3, LOC642423, PPP5C, BCLAF1, THTPA, KCNQ4, COPS7B, ZNF17, UPF1, MAP1A, TTBK2, LYSMD2, BBS1, ANTKMT, ZMYND19, ZNRD2-DT, CRHR1, CACNB2, RNFT2, NDUFB11, BTN2A1, PPP1R12C, GNRH1,
ZNF708, CUL7, CAPRIN2, WDTC1, SKIC3, WASH2P, ACAT2, TLL2, CARD9, COXFA4L2, SLC24A5, YTHDC1, ANGEL1, CTU2, CENPT, THEM6, MIR5047, DNAJC6, EFCAB7, ZHX1-C8orf76, ACD, OSGEP, LOC339666, INAFM2, ANKHD1-EIF4EBP3,
MBTD1, RAP1GAP2, ACIN1, ATP6V0C, RC3H2, AANAT, CRTC1, SRRT, CLCN6, ANKHD1, KLHL41, TEN1-CDK3, LOC100507283, BTBD2, RAC3, ABCA17P, AP1G2, SEMA4D, EEFSEC, REPIN1, PLA2G12A, SYTL1, MFNG, GGA1, UNK,
SNORD56, PRDM15, RSPH4A, STAT5B, RAB11FIP4, NOTUM, CLCN7, WASH3P, FBXL22, DHX15, OTUD3, TTC28-AS1, SCARNA27, NAXD, DEF8, ZNF833P, MACO1, HNRNPA3, COQ10A, USP45, CCHCR1, ZNF23, FSD1L, SH2D3C, GSK3B,
IPPK, SNORD62B, KLHL28, GTF2I, HDGFL2, PPAT, PABPC1L, JAM3, LMTK1, SLC68A1, MAGEF1, KCNIP2-AS1, MAPRE3, DNMT1, MNS1, ARID1B, LOC729088, SAYSD1, KIF26B, R3HDM2, LOC100288152, PPM1E, TRRAP, B4GALT2, REXO1,
PAM16, MIR1306, SLC38A1, TANC2, PRR7, AIRIM, FADS2, LOC440300, LOC100507656, IZUMO4, RNPC3, MPP3, C22orf39, CELF6, MARCHF9, ECT2L, GUSBP15, SMIM8, ZBED3-AS1, ANP32A-IT1, MNMIP1, UBXN11, ZNF620, SYT7, DUSP2,
PNISR, SOCS4, BMP8B, DNAL1, MDGA1, SNAI3-AS1, ANKDD1A, CXXC1, AMH, FAM161A, PPP2R5D, FZD3, RXYLT1, MED28, LOC100505771, RFC4, DYNLT1, ZNF320, HCN2, SLC7A5P2, XRCC5, ZNF177, EFCAB5, SPATA6L, PLEKHG5,
FARP2, TIGD1, ANKS1B, LOC202181, PAICS, CHN1, SKIC2, NEURL1, PAQR6, SH2D2A, TMEM39B, ANO8, RBM12B, D2HGDH, KCTD17, CEP170, DGKD, SMG5, TIMM13, SLFNL1-AS1, KREMEN1, RGS3, PLA2G6, CEL, ZRANB2,
NDUFB10, GRIN2C, JMY, MYCBP2, MFSD8, STMN3, WNT9A, IFT20, PAXIP1-DT, STRADA, CHRNA5, BIVM, BACH2, ZKSCAN1, GPRASP1, GPR155, SF3B3, UNC5B, TSNAXIP1, PPP2R5B, MFAP4, GSK3A, LOC100289230, LTB4R2, TIGD3,
CHKB-CPT1B, NLGN3, IFT70A, DCAF7, BLMH, AACS, TCF3, UCK1, LOC100128288, TFDP1, LINC00938, RMDN3, PDCL3P4, ARL9, MAPKAPK5, LOC100272217, MEGF8, ZSCAN2, LOC731605, ANO9, ABRACL, SEMA4C, COL11A2, SERBP1, RBPJ,
ARMC6, MARS1, L1CAM, DPH7, CEBPG, KYAT1, FBXO10, LY6G5B, MAD2L2, ZNF395, NEIL1, SMC1A, TMEM25, SNORA64, SF3A2

Set: SCLC-21H
disease: carcinoma, small cell (Cell Line Ontology, CLO_0008972)
